Organism: Xenopus tropicalis
Source: Gene Ontology annotations
Aspect: biological process
Evidence codes: IBA biological aspect of ancestor

Genes annotated directly (1):
- pthlh (parathyroid hormone-like hormone): involved in, IBA

Further genes annotated to more specific terms (6):
rflna, loxl2, rflnb, sox9, sox6, gdf5

GO term: regulation of chondrocyte differentiation
Any process that modulates the frequency, rate or extent of chondrocyte differentiation.
Identifier: GO:0032330
Parent terms: is a regulation of cell differentiation; is a regulation of cartilage development
Regulates: regulates chondrocyte differentiation
Child terms with annotated genes: negative regulation of chondrocyte differentiation (2); positive regulation of chondrocyte differentiation (4); regulation of chondrocyte development (2)
